# NAD-dependent protein deacetylase activity

Organism: Homo sapiens
Source: Harmonizome dataset GO Molecular Function Annotations 2023
Set type: molecular function
Association: gene-molecular function associations from curated gene annotations
Measurement: association by literature curation

Catalysis of the removal of one or more acetyl groups from a protein, requiring NAD. (Gene Ontology, GO_0034979)

Genes (7):
- SIRT1 (sirtuin 1)
- SIRT2 (sirtuin 2)
- SIRT3 (sirtuin 3)
- SIRT4 (sirtuin 4)
- SIRT5 (sirtuin 5)
- SIRT6 (sirtuin 6)
- SIRT7 (sirtuin 7)

Link: http://amigo.geneontology.org/amigo/term/GO:0034979
